Griscelli syndrome type 2
Drosophila melanogaster, Alliance of Genome Resources disease annotations

A Griscelli syndrome characterized by silvery gray sheen of the hair, hypopigmentation of the skin and immunodeficiency with or without neurologic impairment that has material basis in mutation in the RAB27A gene on chromosome 15q21.3.

Identifier: DOID:0060833
Synonyms: Griscelli-Prunieras syndrome type 2; Griscelli-Pruniéras syndrome type 2; Griscelli syndrome with hemophagocytic syndrome; GS2; hypopigmentation-immunodeficiency with or without neurologic impairment syndrome; PAID syndrome
Parent terms: is a Griscelli syndrome
Evidence codes: IEA electronic annotation

Associated genes (1):
- Rab27 (Rab27): implicated via orthology, IEA based on RAB27A (Hsa)
